microRNA set: Mapk11
Species: Mus musculus
Database: miEAA, miRTarBase mature

microRNAs (4):
- mmu-miR-466d-5p
- mmu-miR-466i-5p
- mmu-miR-466k
- mmu-miR-466l-5p
